# CREST syndrome

Organism: Homo sapiens
Source: Enrichr library Rare Diseases GeneRIF Gene Lists
Set type: genes associated with a disease
Resource: https://www.ncbi.nlm.nih.gov/gene/about-generif

Genes (73):
- PAX7 (paired box 7)
- TCOF1 (treacle ribosome biogenesis factor 1)
- ETS1 (ETS proto-oncogene 1, transcription factor)
- SEC23IP (SEC23 interacting protein)
- MAPK1 (mitogen-activated protein kinase 1)
- FBN1 (fibrillin 1)
- SDHD (succinate dehydrogenase complex subunit D)
- EZH2 (enhancer of zeste 2 polycomb repressive complex 2 subunit)
- PTPN1 (protein tyrosine phosphatase non-receptor type 1)
- LMNA (lamin A/C)
- TLX2 (T cell leukemia homeobox 2)
- TSC2 (TSC complex subunit 2)
- GNAI3 (G protein subunit alpha i3)
- RPS6KA3 (ribosomal protein S6 kinase A3)
- DYRK1A (dual specificity tyrosine phosphorylation regulated kinase 1A)
- ZEB2 (zinc finger E-box binding homeobox 2)
- ERCC8 (ERCC excision repair 8, CSA ubiquitin ligase complex subunit)
- POLR1D (RNA polymerase I and III subunit D)
- NLRC4 (NLR family CARD domain containing 4)
- AURKB (aurora kinase B)
- FOXL2 (forkhead box L2)
- TFAP2A (transcription factor AP-2 alpha)
- GSC (goosecoid homeobox)
- NIN (ninein)
- FGF8 (fibroblast growth factor 8)
- MITF (melanocyte inducing transcription factor)
- CHD7 (chromodomain helicase DNA binding protein 7)
- COLEC11 (collectin subfamily member 11)
- CAPZB (capping actin protein of muscle Z-line subunit beta)
- TP53 (tumor protein p53)
- PRKAR1A (protein kinase cAMP-dependent type I regulatory subunit alpha)
- HAND1 (heart and neural crest derivatives expressed 1)
- SDHB (succinate dehydrogenase complex iron sulfur subunit B)
- RET (ret proto-oncogene)
- VHL (von Hippel-Lindau tumor suppressor)
- EDNRA (endothelin receptor type A)
- DNMT3B (DNA methyltransferase 3 beta)
- NF1 (neurofibromin 1)
- NONO (non-POU domain containing octamer binding)
- PAX3 (paired box 3)
- ASCL1 (achaete-scute family bHLH transcription factor 1)
- POMC (proopiomelanocortin)
- PKP1 (plakophilin 1)
- STING1 (stimulator of interferon response cGAMP interactor 1)
- MAP2 (microtubule associated protein 2)
- NSD1 (nuclear receptor binding SET domain protein 1)
- SOX10 (SRY-box transcription factor 10)
- AFF4 (ALF transcription elongation factor 4)
- MECP2 (methyl-CpG binding protein 2)
- SCN1A (sodium voltage-gated channel alpha subunit 1)
- SNAI2 (snail family transcriptional repressor 2)
- PACS1 (phosphofurin acidic cluster sorting protein 1)
- ADIPOQ (adiponectin, C1Q and collagen domain containing)
- DSCAM (DS cell adhesion molecule)
- PHOX2B (paired like homeobox 2B)
- MED13L (mediator complex subunit 13L)
- COLEC10 (collectin subfamily member 10)
- POLR1A (RNA polymerase I subunit A)
- BDNF (brain derived neurotrophic factor)
- LY96 (lymphocyte antigen 96)
- FGFR2 (fibroblast growth factor receptor 2)
- EDNRB (endothelin receptor type B)
- ACVRL1 (activin A receptor like type 1)
- POLH (DNA polymerase eta)
- SIX2 (SIX homeobox 2)
- MASP1 (MBL associated serine protease 1)
- MYCN (MYCN proto-oncogene, bHLH transcription factor)
- POLR1C (RNA polymerase I and III subunit C)
- TFAP2B (transcription factor AP-2 beta)
- MATR3 (matrin 3)
- PLA2G2D (phospholipase A2 group IID)
- ARCN1 (archain 1 coat protein complex I subunit delta)
- NDST1 (N-deacetylase and N-sulfotransferase 1)
